Organism: Nakaseomyces glabratus CBS 138
Source: Gene Ontology annotations
Aspect: molecular function
Evidence codes: IEA electronic annotation

Genes annotated directly (1):
- CAGL0L10868g: enables, IEA

Further genes annotated to more specific terms (61):
ATP16, ATP6, ATP7, ATP8, ATP9, CAGL0C01287g, CAGL0D04048g, CAGL0D04422g, CAGL0D05720g, CAGL0E01353g, CAGL0E01617g, CAGL0E01969g, CAGL0E05346g, CAGL0E05940g, CAGL0E06006g, CAGL0E06204g, CAGL0F05401g, CAGL0F08987g, CAGL0G07337g, CAGL0H02255g, CAGL0H03938g, CAGL0H04191g, CAGL0H05489g, CAGL0H07023g, CAGL0I01562g,
CAGL0I05280g, CAGL0I07865g, CAGL0J00407g, CAGL0J00627g, CAGL0J01870g, CAGL0J09306g, CAGL0K02409g, CAGL0K05577g, CAGL0K07073g, CAGL0K07392g, CAGL0L03498g, CAGL0L05126g, CAGL0M04147g, CAGL0M04301g, CAGL0M07249g, CAGL0M08250g, CAGL0M10549g, CAGL0M11308g, CAGL0M13233g, CCH1, Cgai1, Cgai2, Cgai3, CNH1, COX1,
COX2, COX3, cytB, ENA1, FTH1, FTR1, MMT2, SMF3, TRK1, VMA1, VMA13

GO term: monoatomic ion transmembrane transporter activity
Enables the transfer of an ion from one side of a membrane to the other.
Identifier: GO:0015075
Synonyms: ion transporter activity
Parent terms: is a transmembrane transporter activity
Child terms with annotated genes: monoatomic ion channel activity (10); monoatomic cation transmembrane transporter activity (58); monoatomic anion transmembrane transporter activity (3); active monoatomic ion transmembrane transporter activity (21)
